microRNA set: Nrl
Species: Mus musculus
Database: miEAA, miRTarBase mature

microRNAs (2):
mmu-miR-207 mmu-miR-3093-5p
